Gene set: MP_PULMONARY_EDEMA
Species: Mus musculus
Database: MSigDB 2026.2.Mm, Mammalian Phenotype Ontology
Description: an accumulation of an excessive amount of serous fluid in the parenchyma and the alveoli via effusion of intravascular fluid from the pulmonary vascular bed
Exact source: MP:0003828

Members (39):
Ace2 Adipoq Ahr Aplnr Arpin Asah1 Atp2a2 Bag3 Bloc1s6 Cav1 Cd14 Chd2 Copa Dpp4 Dusp1 E2f3 Epha3 Erg Hey2 Ighmbp2 Il17ra Inpp5d Lmna Nos3 Ntf3
Pecam1 Prdx6 Ptger4 Sirt1 Slc38a2 Spag17 Sstr4 Stat1 Tie1 Timp3 Tlr4 Upk1a Zfand5 Zmynd10
